# long QT syndrome 1

Organism: Xenopus tropicalis
Source: Alliance of Genome Resources disease annotations
Evidence codes: IEA electronic annotation

A long QT syndrome that has material basis in dominant inheritance of mutation in the KCNQ1 gene on chromosome 11p15.5-p15.4.

Associated genes (1):
- kcnq1 (potassium channel, voltage gated KQT-like subfamily Q, member 1): implicated via orthology, IEA based on KCNQ1 (Hsa), Kcnq1 (Mmu)

Identifier: DOID:0110644
Synonyms: long QT syndrome, LQT1 subtype; long QT syndrome type 1; LQT1; LQT1 subtype; ventricular fibrillation with prolonged QT interval
Parent terms: is a autosomal dominant disease; is a digenic disease; is a long QT syndrome
